Organism: Schizosaccharomyces pombe
Source: Gene Ontology annotations
Aspect: biological process
Evidence codes: IEA electronic annotation; IMP mutant phenotype; ISO sequence orthology; ISS sequence or structural similarity

Genes annotated directly (3):
- mam301 (protein Mam30): involved in, ISO
- mnr2: involved in, IMP PMID:16444015; IEA
- SPOM_SPBC27B12.12C (CorA family magnesium ion transporter): involved in, IEA; ISS

Further genes annotated to more specific terms (2):
mme1, mrs2

GO term: magnesium ion transmembrane transport
The directed movement of magnesium ion across a membrane.
Identifier: GO:1903830
Parent terms: is a magnesium ion transport; is a monoatomic cation transmembrane transport
Child terms with annotated genes: mitochondrial magnesium ion transmembrane transport (2)
